positive regulation of dendritic cell chemotaxis
Macaca mulatta, Gene Ontology annotations

Any process that activates or increases the frequency, rate or extent of dendritic cell chemotaxis.

Identifier: GO:2000510
Parent terms: is a positive regulation of leukocyte chemotaxis; is a positive regulation of mononuclear cell migration; is a regulation of dendritic cell chemotaxis
Regulates: positively regulates dendritic cell chemotaxis
Child terms with annotated genes: positive regulation of myeloid dendritic cell chemotaxis (2)
Aspect: biological process
Evidence codes: IBA biological aspect of ancestor; IEA electronic annotation

Genes annotated directly (1):
- CCR6 (C-C motif chemokine receptor 6): involved in, IBA

Genes annotated directly: involved in, IEA (5):
- C1QBP (complement C1q binding protein)
- CALR (calreticulin)
- CCR7 (C-C motif chemokine receptor 7)
- GAS6 (growth arrest specific 6)
- IL12A (interleukin 12A)

Further genes annotated to more specific terms (2):
SPI1, CCL21
